positive regulation of protein deubiquitination
Sus scrofa, Gene Ontology annotations

Any process that activates or increases the frequency, rate or extent of protein deubiquitination.

Identifier: GO:1903003
Synonyms: positive regulation of deubiquitination; positive regulation of protein deubiquitinylation; positive regulation of protein deubiquitylation; up regulation of deubiquitination; up regulation of protein deubiquitination; up regulation of protein deubiquitinylation
Parent terms: is a regulation of protein deubiquitination; is a positive regulation of protein modification by small protein conjugation or removal
Regulates: positively regulates protein deubiquitination
Child terms with annotated genes: positive regulation of protein K63-linked deubiquitination (2)
Aspect: biological process
Evidence codes: IEA electronic annotation

Genes annotated directly (2):
- FAM170A (family with sequence similarity 170 member A): involved in, IEA
- TNIP1 (TNFAIP3 interacting protein 1): involved in, IEA

Further genes annotated to more specific terms (2):
NOP53 VCP
